Compounds and their targets, Probes & Drugs
Organism: Homo sapiens

PD081037: AURKA (biochemical pActivity 8.41); AURKB (biochemical pActivity 7.23)
JAB-2485: AURKA (biochemical pActivity 9.43); AURKB (biochemical pActivity 6.35)
PD216446: AURKA (cellular pActivity 4.08)
PD216444: AURKA (cellular pActivity 4.39)
PD216443: AURKA (cellular pActivity 5.06)
CAM2602: AURKA (cellular pActivity 5.41); TPX2 (cellular pActivity 5.41)
Aurkin A: AURKA (cellular pActivity 5.5)
PD082755: AURKA (cellular pActivity 6.17); FLT3 (cellular pActivity 8.0)
PD084302: AURKA (cellular pActivity 6.27); FLT3 (cellular pActivity 8.0)
PD134635: AURKA (cellular pActivity 7.46); AURKB (cellular pActivity 6.7)
PD134632: AURKA (cellular pActivity 7.46); AURKB (cellular pActivity 6.85)
JB325: AURKA (cellular pActivity 8.41)
SK2188: AURKA (degrader; cellular pActivity 8.41)
Glycyl-H 1152: AURKA (inhibitor; biochemical pActivity 5.63); ROCK2 (inhibitor; biochemical pActivity 7.93)
aurora kinase inhibitor II: AURKA (inhibitor; biochemical pActivity 6.51); AURKB (inhibitor; biochemical pActivity 5.9; cellular pActivity 5.9)
GSK143: AURKA (inhibitor; biochemical pActivity 8.32); SYK (inhibitor; biochemical pActivity 8.12)
Erbumine: AURKA (inhibitor; biochemical pActivity 9.0); AURKB (biochemical pActivity 6.13)
PD193590: AURKA (inhibitor; covalent)
PD193592: AURKA (inhibitor; covalent)
MK-6592: AURKA (inhibitor; drug target); AURKB (inhibitor; drug target); AURKC (inhibitor; drug target)
PD080740: AURKB (biochemical pActivity 4.34); AURKA (biochemical pActivity 7.5)
PD083224: AURKB (biochemical pActivity 4.82); AURKA (biochemical pActivity 7.03)
PD085317: AURKB (biochemical pActivity 4.82); SYK (biochemical pActivity 5.11); AURKA (biochemical pActivity 7.18)
APIIN: AURKB (biochemical pActivity 4.92)
DIOSMIN: AURKB (biochemical pActivity 5.04)
GSK2375584A: AURKB (biochemical pActivity 5.3); PDPK1 (biochemical pActivity 8.5; cellular pActivity 7.57)
PD081213: AURKB (biochemical pActivity 5.42); AURKA (biochemical pActivity 7.27; cellular pActivity 5.2)
EGFR/AURKB-IN-1: AURKB (biochemical pActivity 5.68); INCENP (biochemical pActivity 5.68); EGFR (biochemical pActivity 6.92; cellular pActivity 4.76)
PD080943: AURKB (biochemical pActivity 5.8); PDPK1 (biochemical pActivity 8.2; cellular pActivity 7.03)
PD119805: AURKB (biochemical pActivity 5.84); AURKA (biochemical pActivity 5.52)
PD083185: AURKB (biochemical pActivity 5.85); AURKA (biochemical pActivity 8.22; cellular pActivity 5.8)
PD134633: AURKB (biochemical pActivity 5.9); AURKA (biochemical pActivity 7.16)
PD134634: AURKB (biochemical pActivity 6.05); AURKA (biochemical pActivity 7.39)
PD084183: AURKB (biochemical pActivity 6.07); INCENP (biochemical pActivity 6.07); TTK (biochemical pActivity 8.41)
PLK4-IN-1: AURKB (biochemical pActivity 6.26)
PD081221: AURKB (biochemical pActivity 6.33); INCENP (biochemical pActivity 6.33); TTK (biochemical pActivity 8.36)
Aurora A inhibitor II: AURKB (biochemical pActivity 6.34); AURKA (biochemical pActivity 6.96; cellular pActivity 5.7)
PD134630: AURKB (biochemical pActivity 6.34); AURKA (biochemical pActivity 7.42)
PD082522: AURKB (biochemical pActivity 6.36); INCENP (biochemical pActivity 6.36); TTK (biochemical pActivity 8.12)
PD088708: AURKB (biochemical pActivity 6.52); AURKA (biochemical pActivity 8.05)
